# regulation of smoothened signaling pathway

Organism: Bos taurus
Source: Gene Ontology annotations
Aspect: biological process
Evidence codes: IEA electronic annotation; ISS sequence or structural similarity

Any process that modulates the frequency, rate or extent of smoothened signaling.

Genes annotated directly (1):
- INTU (inturned planar cell polarity protein): involved in, IEA; ISS

Genes annotated directly: involved in, IEA (4):
- EFCAB7 (EF-hand calcium binding domain 7)
- FBXL17 (F-box and leucine rich repeat protein 17)
- GAS1 (growth arrest specific 1)
- RAB23 (RAB23, member RAS oncogene family)

Further genes annotated to more specific terms (42):
- NCOA2 (nuclear receptor coactivator 2)
- GLI3 (GLI family zinc finger 3)
- PDCL (phosducin like)
- TULP3 (TUB like protein 3)
- ARRB1 (arrestin beta 1)
- UCHL5 (ubiquitin C-terminal hydrolase L5)
- MEGF8 (multiple EGF like domains 8)
- TEDC2 (tubulin epsilon and delta complex 2)
- CYP27A1 (cytochrome P450 family 27 subfamily A member 1)
- SHH (sonic hedgehog signaling molecule)
- MOSMO (modulator of smoothened)
- ARRB2 (arrestin beta 2)
- TMEM216 (transmembrane protein 216)
- VCP (valosin containing protein)
- GPR161 (G protein-coupled receptor 161)
- EVC (EvC ciliary complex subunit 1)
- BTRC (beta-transducin repeat containing E3 ubiquitin protein ligase)
- TTC23 (tetratricopeptide repeat domain 23)
- KCTD6 (potassium channel tetramerization domain containing 6)
- DRC4 (dynein regulatory complex subunit 4)
- PTCH1 (patched 1)
- PTCH2 (patched 2)
- DYRK2 (dual specificity tyrosine phosphorylation regulated kinase 2)
- KCTD1 (potassium channel tetramerization domain containing 1)
- STK36 (serine/threonine kinase 36)
- MAPK1 (mitogen-activated protein kinase 1)
- ARMC9 (armadillo repeat containing 9)
- SUFU (SUFU negative regulator of hedgehog signaling)
- CDON (cell adhesion associated, oncogene regulated)
- GLIS2 (GLIS family zinc finger 2)
- A0AAF6ZDH4
- PRKCD (protein kinase C delta)
- HSD11B2 (hydroxysteroid 11-beta dehydrogenase 2)
- TXNDC15 (thioredoxin domain containing 15)
- CIBAR1 (CBY1 interacting BAR domain containing 1)
- DLG5 (discs large MAGUK scaffold protein 5)
- PRKACA (protein kinase cAMP-activated catalytic subunit alpha)
- ULK3 (unc-51 like kinase 3)
- GSK3B (glycogen synthase kinase 3 beta)
- GRK2 (G protein-coupled receptor kinase 2)
- SMO (smoothened, frizzled class receptor)
- HHAT (hedgehog acyltransferase)

Identifier: GO:0008589
Synonyms: regulation of hedgehog signaling pathway; regulation of hh signaling pathway; regulation of smoothened signalling pathway
Parent terms: is a regulation of signal transduction
Regulates: regulates smoothened signaling pathway
Child terms with annotated genes: negative regulation of smoothened signaling pathway (18); positive regulation of smoothened signaling pathway (26); regulation of smoothened signaling pathway involved in dorsal/ventral neural tube patterning (1)
